Organism: Homo sapiens
Source: Enrichr library Rummagene kinases
Set type: gene sets mined from supplementary tables of open-access papers
Resource: https://rummagene.com/

Genes (116):
PDE6B, RHO, VCAN, HNF1A, PDE6A, MYO3B, GNB5, PDE6C, PRKCA, TRPC3, MAK, FNTB, PDE6G, PTGS1, SLC24A2, PPEF2, GNAT2, OPN1SW, GRK4, GNAQ, RAPGEF4, IMPG2, CNGB3, RGR, PITPNM1,
RRH, DHRS3, ABCA4, GPR52, WDR19, BBS7, CNGB1, MERTK, CABP4, ATP8A2, IMPG1, PDE6H, CNGA3, PTPRK, SLC24A1, PDC, TMEM237, IFT140, RP1L1, RCVRN, PCP2, PLEKHB1, PCDHB13, GUCA2B, RDH11,
RDH12, PCDHB8, NAPEPLD, CDS1, MAP1A, MYO7A, CDHR1, GNAT1, METAP2, BBS4, RD3, CAMKMT, SAG, FNTA, RDH8, GPR88, NXNL1, GNA11, ROM1, CERKL, PROM1, GNGT1, CNGA1, GUCA1B, PHLPP2,
CCDC66, METAP1, AIPL1, CHURC1-FNTB, PRPH2, NMT2, GUCA1ANB-GUCA1A, NUP42, MYO5A, TULP1, CALM1, SHANK2, AHI1, USH1C, LYAR, PEX6, GNAT3, ARRB1, GNB1, SPATA7, CDS2, CIB2, RGS9BP, IQCB1, INHA,
IFT20, GUCY2D, PRPH, RP1, GUCA1A, CEP250, PCDH15, PDE6D, GNGT2, MAP1B, MYRIP, NMT1, GRK1, CEP290, RGS9, RAB27A

Set: PMC8961674-Table4.XLSX-outer Segment phototransduction-Gene HS MAP3K14
Study: PMC8961674
